Organism: Mus musculus
Source: Rat Genome Database disease ontology annotations
Further genes annotated only to more specific terms: 935
Evidence codes: EXP inferred from experiment; IAGP association of genotype and phenotype; IDA direct assay; IMP mutant phenotype; ISO sequence orthology

Genes annotated directly (109):
- Sec63 (SEC63 homolog, protein translocation regulator): ISO from ClinVar PMID:25741868
- Sos1 (SOS Ras/Rac guanine nucleotide exchange factor 1): ISO from ClinVar PMID:10675333
- Mvk (mevalonate kinase): ISO from ClinVar PMID:16835861
- Ptger4 (prostaglandin E receptor 4 (subtype EP4)): ISO from CTD PMID:19075289
- Prkcd (protein kinase C, delta): ISO from ClinVar PMID:11976687
- Lct (lactase): ISO from ClinVar PMID:25741868
- Ccnb1 (cyclin B1): IMP PMID:19666607
- Ercc6 (excision repair cross-complementing rodent repair deficiency, complementation group 6): susceptibility, IMP PMID:11238917
- Nup205 (nucleoporin 205): ISO from ClinVar PMID:25741868
- Dnajc13 (DnaJ heat shock protein family (Hsp40) member C13): ISO from ClinVar PMID:25393719
- Bcl11b: ISO from CTD PMID:17941976
- Dbh (dopamine beta hydroxylase): ISO from ClinVar PMID:11857564
- Pomt1 (protein-O-mannosyltransferase 1): ISO from ClinVar PMID:18414213
- Dpyd (dihydropyrimidine dehydrogenase): ISO from ClinVar PMID:10071185
- Pdha1 (pyruvate dehydrogenase E1 alpha 1): ISO from ClinVar PMID:25741868
- Ephx1 (epoxide hydrolase 1, microsomal): ISO from CTD PMID:11406608
- Cpt1a (carnitine palmitoyltransferase 1a, liver): ISO from ClinVar PMID:28492532
- Map3k6 (mitogen-activated protein kinase kinase kinase 6): ISO from ClinVar PMID:25741868
- Recql4 (RecQ protein-like 4): ISO from ClinVar PMID:17576681
- Whrn (whirlin): ISO from ClinVar PMID:24033266
- Uchl1 (ubiquitin carboxy-terminal hydrolase L1): ISO from ClinVar PMID:25741868
- Chd4 (chromodomain helicase DNA binding protein 4): ISO PMID:25407497
- Csde1 (cold shock domain containing E1, RNA binding): ISO from ClinVar PMID:28492532
- Abca1 (ATP-binding cassette, sub-family A member 1): ISO from ClinVar PMID:20093111
- Ttn (titin): ISO from ClinVar PMID:24033266
- Acot9 (acyl-CoA thioesterase 9): ISO from ClinVar PMID:25741868
- Hadhb (hydroxyacyl-CoA dehydrogenase trifunctional multienzyme complex subunit beta): ISO from ClinVar PMID:25741868
- Kras (Kras proto-oncogene, GTPase): ISO from CTD PMID:9205081
- Tlr3 (toll-like receptor 3): ISO from ClinVar PMID:25741868
- Ptgs1 (prostaglandin-endoperoxide synthase 1): ISO from ClinVar PMID:25741868
- Sbds (SBDS ribosome maturation factor): ISO from ClinVar PMID:12496757
- Card9 (caspase recruitment domain family, member 9): ISO from ClinVar PMID:25741868
- Fancg (Fanconi anemia, complementation group G): ISO from ClinVar PMID:11093276
- Ppp1r9b (protein phosphatase 1, regulatory subunit 9B): susceptibility, IMP PMID:21670604
- Abl2 (ABL proto-oncogene 2, non-receptor tyrosine kinase): ISO from ClinVar PMID:23842646
- Hmga1 (high mobility group AT-hook 1): IAGP from MouseDO
- Trappc9 (trafficking protein particle complex 9): ISO from ClinVar PMID:25741868
- Phgdh (3-phosphoglycerate dehydrogenase): ISO from ClinVar PMID:25741868
- Ppib (peptidylprolyl isomerase B): ISO from ClinVar PMID:25741868
- Pex10 (peroxisomal biogenesis factor 10): ISO from ClinVar PMID:19127411
- Chek2 (checkpoint kinase 2): ISO from ClinVar PMID:10617473
- Atm (ataxia telangiectasia mutated): ISO PMID:27895165; ISO PMID:28007901
- Sox4 (SRY (sex determining region Y)-box 4): IDA PMID:15231650
- Tcof1 (treacle ribosome biogenesis factor 1): ISO from ClinVar PMID:25741868
- Ptpn11 (protein tyrosine phosphatase, non-receptor type 11): ISO from ClinVar PMID:11704759
- Trp53 (transformation related protein 53): EXP from CTD PMID:19258306; ISO from ClinVar PMID:10411893
- Cep63 (centrosomal protein 63): ISO from ClinVar PMID:18414213
- Mtr (5-methyltetrahydrofolate-homocysteine methyltransferase): ISO from CTD PMID:16799656
- Irf4 (interferon regulatory factor 4): ISO from ClinVar PMID:27993330
- Dhodh (dihydroorotate dehydrogenase): ISO from ClinVar PMID:25741868
- Otof (otoferlin): ISO from ClinVar PMID:19250381
- Clcn2 (chloride channel, voltage-sensitive 2): ISO from ClinVar PMID:25741868
- Cdkn2b (cyclin dependent kinase inhibitor 2B): ISO from CTD PMID:9488045
- Wdr36 (WD repeat domain 36): ISO from ClinVar PMID:25741868
- Snx10 (sorting nexin 10): ISO from ClinVar PMID:25741868
- Hspa1a (heat shock protein family A (Hsp70) member 1A): treatment, ISO PMID:11781660
- Aars2 (alanyl-tRNA synthetase 2, mitochondrial): ISO from ClinVar PMID:28492532
- Cntnap2 (contactin associated protein-like 2): ISO from ClinVar PMID:18414213
- Dock8 (dedicator of cytokinesis 8): ISO from ClinVar PMID:28492532
- Nsd2 (nuclear receptor binding SET domain protein 2): ISO from ClinVar PMID:23823660
- Hspg2 (perlecan (heparan sulfate proteoglycan 2)): ISO from ClinVar PMID:28492532
- Tsc2 (TSC complex subunit 2): ISO from ClinVar PMID:24033266
- Piga (phosphatidylinositol glycan anchor biosynthesis, class A): ISO from ClinVar PMID:10087994
- Cdkn2a (cyclin dependent kinase inhibitor 2A): ISO from CTD PMID:9488045
- Cplane1 (ciliogenesis and planar polarity effector 1): ISO from ClinVar PMID:25741868
- Pafah1b2 (platelet-activating factor acetylhydrolase, isoform 1b, subunit 2): ISO PMID:11983068
- Mad1l1 (MAD1 mitotic arrest deficient 1-like 1): ISO PMID:11423979
- Ndufs4 (NADH:ubiquinone oxidoreductase core subunit S4): ISO from ClinVar PMID:28492532
- Atl1 (atlastin GTPase 1): ISO from ClinVar PMID:25741868
- Flt4 (FMS-like tyrosine kinase 4): ISO from ClinVar PMID:25741868
- Sp110 (Sp110 nuclear body protein): ISO from ClinVar PMID:25741868
- Pten (phosphatase and tensin homolog): ISO from CTD PMID:22287727; ISO from ClinVar PMID:26845104
- Brwd3 (bromodomain and WD repeat domain containing 3): ISO from ClinVar PMID:25741868
- Nfkb2 (nuclear factor of kappa light polypeptide gene enhancer in B cells 2, p49/p100): ISO from ClinVar PMID:24033266
- Snrpe (small nuclear ribonucleoprotein E): ISO from ClinVar PMID:25741868
- Stat3 (signal transducer and activator of transcription 3): ISO from ClinVar PMID:24797340
- Nras (Nras proto-oncogene, GTPase): ISO from CTD PMID:9205081
- Dctn1 (dynactin 1): ISO from ClinVar PMID:19506225
- Rela (Rela proto-oncogene, NFKB subunit): ISO PMID:9047386
- Ikzf1 (IKAROS family zinc finger 1): ISO from CTD PMID:11980663
- Pon1 (paraoxonase 1): ISO from CTD PMID:22800774
- Ogg1 (8-oxoguanine DNA-glycosylase 1): ISO from CTD PMID:17441966
- Rars2 (arginyl-tRNA synthetase 2, mitochondrial): ISO from ClinVar PMID:25741868
- Lss (lanosterol synthase): ISO from ClinVar PMID:17576681
- Mir143 (microRNA 143): ISO from CTD PMID:28736328
- Mecr (mitochondrial trans-2-enoyl-CoA reductase): ISO from ClinVar PMID:25741868
- Plod3 (procollagen-lysine, 2-oxoglutarate 5-dioxygenase 3): ISO from ClinVar PMID:25741868
- Rpl11 (ribosomal protein L11): susceptibility, IMP PMID:26489471
- Psmb9 (proteasome (prosome, macropain) subunit, beta type 9 (large multifunctional peptidase 2)): ISO PMID:17609424
- Notch1 (notch 1): ISO from CTD PMID:18798262
- Fancd2 (Fanconi anemia, complementation group D2): ISO from ClinVar PMID:17436244
- Mir155 (microRNA 155): IAGP from MouseDO
- Malt1 (MALT1 paracaspase): ISO PMID:10523859
- P3h1 (prolyl 3-hydroxylase 1): ISO from ClinVar PMID:25741868
- Twf1 (twinfilin actin binding protein 1): ISO from CTD PMID:19783987
- Ap5z1 (adaptor-related protein complex 5, zeta 1 subunit): ISO from ClinVar PMID:25741868
- Dnase1l3 (deoxyribonuclease 1-like 3): ISO from ClinVar PMID:25741868
- Mthfr (methylenetetrahydrofolate reductase): ISO from CTD PMID:16799656
- Ddx3x (DEAD box helicase 3, X-linked): ISO from ClinVar PMID:25741868
- Rac2 (Rac family small GTPase 2): ISO from CTD PMID:19783987
- Rab3gap2 (RAB3 GTPase activating protein subunit 2): ISO from ClinVar PMID:25741868
- Tnfrsf9 (tumor necrosis factor receptor superfamily, member 9): ISO from ClinVar PMID:16199547
- Map3k7 (mitogen-activated protein kinase kinase kinase 7): ISO from ClinVar PMID:28492532
- Mlh1 (mutL homolog 1): ISO from CTD PMID:15700306
- Cd274 (CD274 antigen): ISO from CTD PMID:28736328
- Dbt (dihydrolipoamide branched chain transacylase E2): ISO from ClinVar PMID:25741868
- Pgm2 (phosphoglucomutase 2): ISO from ClinVar PMID:25741868
- Hspa1b (heat shock protein family A (Hsp70) member 1B): treatment, ISO PMID:11781660
- Aldh18a1 (aldehyde dehydrogenase 18 family, member A1): ISO from ClinVar PMID:25741868

Genes annotated directly: ISO from ClinVar (661):
1110059E24Rik, Abca12, Abcb10, Abcb8, Abcg2, Abtb1, Acat2, Acbd6, Acox3, Actb, Acy3, Adam18, Adam19, Adam2, Adamts12, Adamts16, Adamts6, Adck1, Adck2, Add1, Adgrg1, Adgrl3, Adgrv1, Aff2, Aff3,
Agbl3, Ago3, Agpat2, Akap9, Als2cl, Ank3, Ankmy1, Ankmy2, Ankrd34a, Ankrd48, Ankrd55, Ankrd7, Anxa5, Aox1, Ap1m1, Ap2b1, Ap3b1, Apol9a, Appl1, Arel1, Arhgap15, Arhgap18, Arhgef33, Arhgef37, Arid1b,
Arpc1a, Ascc3, Aspm, Atad2b, Atf7ip2, Atic, Atp5mc3, Atp6v0e, Atp9b, Atxn3, Aurkb, Bag4, Bag6, Batf3, Baz2b, Bbs5, Bclaf1, Bean1, Bet1, Bin3, Bltp1, Brat1, Brca1, Brd2, Brf2,
Bst1, Btf3, Btg2, Btnl1, Ca8, Cacna2d3, Cacnb1, Cadm3, Camk1g, Camta2, Capg, Capn9, Capza1, Catspere2, Ccdc125, Ccdc154, Ccdc167, Ccdc50, Ccdc66, Ccdc7a, Ccdc82, Ccdc85a, Ccdc93, Ccnc, Ccne2,
Ccnt1, Ccnt2, Ccz1, Cd2ap, Cd74, Cd81, Cd83, Cd96, Cdc14a, Cdc42ep3, Cdc50a, Cdk18, Cds1, Celsr3, Cep192, Cep44, Cep95, Ces5a, Cfap206, Cfap68, Chlsn, Chm, Cip2a, Clasp2, Clasrp,
Clcnka, Cmip, Cnn3, Cnot9, Cntln, Cntrl, Col14a1, Col16a1, Col22a1, Col6a5, Col7a1, Commd10, Copg2, Cpz, Cracd, Crtc2, Csnk1g1, Ctso, Cul7, Cul9, Cwc25, Cxcl1, Cxcl3, Cyb5d2, D2hgdh,
Dapk1, Dctn4, Ddrgk1, Ddx21, Ddx46, Ddx5, Defb30, Dennd2a, Dennd3, Dgka, Dgkb, Diaph1, Dlg5, Dmd, Dnah14, Dnah6, Dnah8, Dnaja1, Dnajc10, Dock11, Dpp7, Dpy19l1, Drosha, Dus3l, Dusp2,
Dzip1l, Ebf1, Echdc2, Eef1a1, Egfl7, Eif2b4, Eif4a2, Eif4ebp1, Eif4g1, Elapor1, Ell2, Ell3, Elmod3, Elp1, Emb, Emc2, Emc4, Eml6, Endov, Epb41, Epb41l4a, Ephb1, Ephb2, Erich1, Erlin2,
Esrp1, Esrrg, Fabp4, Faf1, Fam117b, Fam131b, Fam184b, Fam91a1, Fam98a, Fastkd2, Fbrsl1, Fbxo11, Fbxo28, Fbxw7, Fcgr2b, Fgd5, Fhad1, Fip1l1, Fkbp15, Fkbp9, Fmnl1, Fmr1os, Gadd45g, Gca, Gfral,
Ghdc, Gm136, Gmnn, Gna13, Golga5, Gpsm1, Gpsm3, Gpx1, Gramd4, Grhpr, Grk4, Gsap, Gtf3c1, Gtpbp1, H2-Ea, H2-Eb1, H2-M2, H2-Pa, H2-Q1, H2az2, Hcn3, Hip1, Hmgxb3, Hnrnpa2b1, Hnrnpab,
Hnrnpdl, Hopx, Hp1bp3, Huwe1, Hycc1, Iars1, Id3, Idh1, Il22ra1, Il4i1, Imp4, Inpp4a, Ints1, Ints7, Ints9, Ipo8, Ipp, Irf1, Irx4, Itga1, Itpkb, Itpr1, Kank1, Kat6a, Kdm3b,
Kdm4c, Kdr, Kif13a, Kif20a, Kif20b, Kif24, Klf2, Klhl12, Klhl3, Kmt2d, Kpna4, Laptm4b, Laptm5, Lck, Lilrb4b, Lmf1, Lonrf1, Lrba, Lrch3, Lrp1b, Lrpprc, Lrrc40, Lsm8, Lta, Ltb,
Ltbp1, Luc7l3, Ly96, M1ap, Manba, Map4k4, Map4k5, Marchf1, Marchf6, Masp2, Mast3, Mcl1, Med23, Megf6, Mepce, Mesd, Mettl6, Mfn2, Mfsd12, Mfsd2a, Mical2, Mknk2, Mlxipl, Mocs1, Morn1,
Mprip, Mpzl3, Mroh5, Mrpl24, Mrps21, Mrto4, Muc20, Myc, Myo15b, Myo3b, Myo6, Mzt2, Napepld, Nbas, Nckap1, Ndufa1, Ndufaf3, Ndufs1, Necab1, Necab2, Nek1, Nek7, Nfkbie, Nfkbiz, Nipsnap2,
Nkd2, Nkx2-5, Nme5, Nol6, Nol8, Nono, Npas2, Nphp4, Nr1d2, Nr3c1, Nrcam, Nsd1, Ntn1, Ntn3, Nub1, Nuf2, Nup85, Nxpe3, Obscn, Odr4, Ofd1, Olfml2a, Osbpl3, Otud4, Otud5,
Pak2, Palld, Pan2, Pard6b, Pax5, Pbrm1, Pbxip1, Pcnx2, Pcyox1l, Pde10a, Pde4dip, Pde5a, Pdhb, Pdia5, Pdp2, Pds5a, Pes1, Pfkp, Phf10, Phf6, Phip, Phtf2, Piezo1, Pikfyve, Pim1,
Pim2, Pkhd1l1, Pkp4, Plagl1, Plekha3, Plk4, Plpp1, Plrg1, Pola2, Polr3c, Ppargc1b, Ppil3, Ppip5k2, Ppl, Ppp1r3b, Ppp2r2b, Ppp4r3b, Prdm1, Prdm15, Prdx1, Prickle3, Prpf38b, Prpf4, Prrc2a, Psd3,
Psmd2, Pspc1, Ptbp1, Ptcd3, Ptch1, Ptk2, Ptprc, Ptprg, Ptprj, Pxk, Qtrt1, R3hcc1, Rab6b, Rabl3, Rad23b, Rad52, Rad54l, Rad9b, Ranbp2, Rap1a, Rapgef1, Rasgrp3, Rbm26, Rc3h2, Rdh13,
Reck, Reln, Rev3l, Rfc1, Rgmb, Rgs1, Rhbdd1, Rimoc1, Riox2, Rnf220, Rpl29, Rps6ka1, Rps6ka2, Rps6ka6, Rptor, Rrh, Rrm2, Rsrc1, Rubcn, Ryr2, Sack1a, Sass6, Scml4, Scrn1, Sdc3,
Sdcbp, Sdccag8, Sema4b, Sema6c, Serinc1, Setbp1, Setx, Sfxn5, Sgk1, Sh2b2, Shisa4, Shoc1, Shroom1, Shroom4, Sidt1, Skil, Slc12a1, Slc12a7, Slc16a5, Slc20a1, Slc24a2, Slc25a25, Slc27a3, Slc28a3, Slc29a2,
Slc2a7, Slc30a7, Slc33a1, Slc33a2, Slc39a7, Slc3a2, Slc44a4, Slc60a1, Slc9a9, Slit3, Slmap, Smap2, Smarca5, Smarcc1, Smyd5, Snx17, Snx8, Sp100, Sp140, Sp3, Spam1, Spef2, Spidr, Spmip6, Spp1,
Srsf5, St3gal4, St6gal1, St6gal2, Stat1, Steap2, Stmn1, Stmnd1, Strip1, Strip2, Strn3, Stt3a, Sybu, Syn1, Syne1, Syt17, Sytl4, Szt2, T, Tagap, Taok1, Tap2, Tars1, Tars2, Tatdn1,
Tbce, Tbl1xr1, Tcf7, Tctn3, Tecpr1, Tep1, Tet3, Tfb2m, Tfdp2, Tfip11, Tgfbr1, Tgs1, Thrap3, Tia1, Tifa, Timm17a, Tln1, Tmem131l, Tmem161a, Tmem230, Tmem243, Tmem63b, Tmf1, Tmsb4x, Tmtc1,
Tnfaip3, Tnfrsf10b, Tnfrsf11b, Tnfrsf14, Tnip1, Tnip3, Top2b, Tor1b, Tox, Trappc10, Trappc3, Trim37, Trim38, Trmt11, Trp73, Trrap, Tsacc, Ttc21a, Ttc39a, Ttll5, Tuba8, Tube1, Twist1, Txlna, U2surp,
Uba3, Ubap2l, Ube2d4, Ube2e1, Ube4b, Ubqln1, Ubr2, Ubr3, Ugcg, Unc5b, Upf1, Uqcrc1, Urb1, Usp13, Usp24, Usp9x, Uvssa, Vamp7, Vegfb, Vps13d, Vps50, Vta1, Vwa5b1, Washc5, Wdfy3,
Wdr26, Wdr3, Wdr77, Wdtc1, Whr1, Wnk2, Wnt6, Xirp2, Xpo7, Xrn1, Xylb, Ythdc2, Ywhaz, Zdhhc2, Zdhhc4, Zeb2, Zer1, Zfand6, Zfp148, Zfp260, Zfp467, Zfp512, Zfp57, Zfp608, Zfp638,
Zfp639, Zfp672, Zfp687, Zfp800, Zgrf1, Zhx2, Zmat1, Zmym1, Zp3, Zrsr2, Zscan26

Disease: lymphoma
A hematologic cancer that affects lymphocytes that reside in the lymphatic system and in blood-forming organs.
Identifier: DOID:0060058
Synonyms: germinoblastic sarcoma; germinoblastic sarcomas; germinoblastoma; germinoblastomas; lymphoid cancer; lymphomas
Parent terms: is a lymphatic system cancer; is a lymphoproliferative syndrome; is a hematologic cancer; is a Neoplasms by Histologic Type
Child terms with annotated genes: non-Hodgkin lymphoma (460); lymphoblastic lymphoma (3); B-cell acute lymphoblastic leukemia (110); lymphoid leukemia (866); chronic lymphocytic leukemia (673); testicular lymphoma (1); central nervous system lymphoma (20); Hodgkin's lymphoma (30); gastrointestinal lymphoma (3)
